Set: regulation of cardiac muscle cell proliferation
Species: Homo sapiens
Database: Harmonizome dataset GO Biological Process Annotations 2015
Description: Any process that modulates the frequency, rate or extent of cardiac muscle cell proliferation. (Gene Ontology, GO_0060043)
Link: http://amigo.geneontology.org/amigo/term/GO:0060043
Set type: biological process

Genes (27):
- TGFBR2 (transforming growth factor beta receptor 2)
- WNT2 (Wnt family member 2)
- FGF9 (fibroblast growth factor 9)
- CCNB1 (cyclin B1)
- FGF2 (fibroblast growth factor 2)
- RBP4 (retinol binding protein 4)
- HEY2 (hes related family bHLH transcription factor with YRPW motif 2)
- NOG (noggin)
- RBPJ (recombination signal binding protein for immunoglobulin kappa J region)
- FGFR2 (fibroblast growth factor receptor 2)
- CDK1 (cyclin dependent kinase 1)
- ERBB4 (erb-b2 receptor tyrosine kinase 4)
- FGFR1 (fibroblast growth factor receptor 1)
- BMP10 (bone morphogenetic protein 10)
- NKX2-5 (NK2 homeobox 5)
- TBX2 (T-box transcription factor 2)
- HDAC2 (histone deacetylase 2)
- SAV1 (salvador family WW domain containing protein 1)
- MEF2C (myocyte enhancer factor 2C)
- GATA6 (GATA binding protein 6)
- GJA1 (gap junction protein alpha 1)
- TP73 (tumor protein p73)
- TBX5 (T-box transcription factor 5)
- FGF20 (fibroblast growth factor 20)
- NOTCH1 (notch receptor 1)
- TBX20 (T-box transcription factor 20)
- GATA4 (GATA binding protein 4)
